Organism: Homo sapiens
Source: miEAA, NPInter mature

microRNAs (63):
hsa-miR-497-3p, hsa-miR-27b-3p, hsa-miR-15b-3p, hsa-miR-4297, hsa-miR-21-3p, hsa-miR-605-5p, hsa-miR-135a-5p, hsa-miR-4270, hsa-miR-513b-5p, hsa-miR-424-3p, hsa-miR-548n, hsa-miR-324-3p, hsa-miR-548o-3p, hsa-miR-23a-3p, hsa-miR-95-3p, hsa-miR-3065-3p, hsa-miR-130a-3p, hsa-miR-181a-3p, hsa-miR-193a-3p, hsa-miR-125a-3p, hsa-miR-135b-3p, hsa-miR-181b-5p, hsa-miR-181d-5p, hsa-miR-23b-3p, hsa-miR-769-3p,
hsa-miR-411-3p, hsa-miR-1299, hsa-miR-4262, hsa-miR-23c, hsa-miR-612, hsa-miR-323a-3p, hsa-miR-125b-1-3p, hsa-miR-137-3p, hsa-miR-1909-3p, hsa-miR-589-3p, hsa-miR-602, hsa-miR-330-3p, hsa-miR-4308, hsa-miR-4254, hsa-miR-1207-3p, hsa-miR-1324, hsa-miR-15a-3p, hsa-miR-624-3p, hsa-miR-570-3p, hsa-miR-1321, hsa-miR-539-5p, hsa-miR-601, hsa-miR-548b-3p, hsa-miR-486-3p, hsa-miR-331-3p,
hsa-miR-3129-5p, hsa-miR-181c-3p, hsa-miR-1285-3p, hsa-miR-802, hsa-miR-944, hsa-miR-4319, hsa-miR-199b-3p, hsa-miR-3133, hsa-miR-625-3p, hsa-miR-92a-1-5p, hsa-miR-544b, hsa-miR-199a-3p, hsa-miR-3157-5p

microRNA set: DUSP5
